Organism: Homo sapiens
Source: Harmonizome dataset HMDB Metabolites of Enzymes
Set type: metabolite
Association: protein-metabolite associations by manual literature curation
Measurement: association by literature curation

Genes (34):
APOA1, APOA4, APOA5, APOB, APOC3, APOE, CD36, CEL, CES1, CETP, CPT1A, CPT1B, CPT2, DGAT1, DGAT2, LIPA, LIPC, LIPE, LIPF, LIPG, LPL, MGLL, MOGAT1, MOGAT2, MOGAT3,
MTTP, P4HB, PLB1, PNLIP, PNLIPRP1, PNLIPRP2, PNPLA3, PNPLA4, SLC27A1

Gene set: TG(18:4(6Z,9Z,12Z,15Z)/22:4(7Z,10Z,13Z,16Z)/22:6(4Z,7Z,10Z,13Z,16Z,19Z))
Link: http://www.hmdb.ca/metabolites/HMDB55487
